# negative regulation of serotonin uptake

Organism: Canis lupus familiaris
Source: Gene Ontology annotations
Aspect: biological process
Evidence codes: IEA electronic annotation

Any process that stops, prevents, or reduces the frequency, rate or extent of the directed movement of serotonin into a cell.

Genes annotated directly (3):
- SNCA (synuclein alpha): involved in, IEA
- GPM6B (glycoprotein M6B): involved in, IEA
- NOS1 (nitric oxide synthase 1): involved in, IEA

Identifier: GO:0051612
Synonyms: down regulation of serotonin uptake; down-regulation of serotonin uptake; downregulation of serotonin uptake; negative regulation of 5-HT uptake; negative regulation of 5-hydroxytryptamine uptake; negative regulation of 5HT uptake
Parent terms: is a negative regulation of neurotransmitter uptake; is a regulation of serotonin uptake
Regulates: negatively regulates serotonin uptake
